Curated Gene Ontology annotations of one organism
Evidence codes: EXP inferred from experiment; IDA direct assay; ISS sequence or structural similarity

N-acetyl-beta-glucosaminyl-derivative 4-beta-N-acetylgalactosaminyltransferase activity (molecular function, GO:0033842)
- Q6J4T9 (Beta-1,4-N-acetylgalactosaminyltransferase): enables, IDA PMID:15173167

telomerase RNA binding (molecular function, GO:0070034)
- TERT (Telomerase reverse transcriptase): enables, IDA PMID:40020192

telomerase activity (molecular function, GO:0003720)
- TERT: enables, IDA PMID:40020192

telomeric repeat DNA binding (molecular function, GO:0042162)
- TERT: enables, IDA PMID:40020192

Golgi apparatus N-glycan diversification (biological process, GO:0016258)
- Q6J4T9: involved in, IDA PMID:15173167

protein localization to chromosome, telomeric region (biological process, GO:0070198)
- TERT: involved in, IDA PMID:40020192

telomere maintenance via telomerase (biological process, GO:0007004)
- TERT: involved in, IDA PMID:40020192

Golgi apparatus (cellular component, GO:0005794)
- Fer1HCH (Ferritin heavy chain): located in, ISS
- Fer2LCH (Ferritin light chain): located in, ISS

extracellular region (cellular component, GO:0005576)
- Fer1HCH: located in, EXP PMID:15896348
- Fer2LCH: located in, EXP PMID:15896348

telomerase catalytic core complex (cellular component, GO:0000333)
- TERT: part of, IDA PMID:40020192

Organism: Trichoplusia ni
